GO term: miRNA-mediated gene silencing by inhibition of translation
Species: Danio rerio
Database: Gene Ontology annotations
Description: An RNA interference pathway in which microRNAs (miRNAs) block the translation of target mRNAs into proteins. Once incorporated into a RNA-induced silencing complex (RISC), a miRNA will typically mediate repression of translation if the miRNA imperfectly base-pairs with the 3' untranslated regions of target mRNAs.
Identifier: GO:0035278
Synonyms: down regulation of translation involved in gene silencing by miRNA; down-regulation of translation involved in gene silencing by miRNA; downregulation of translation involved in gene silencing by miRNA; gene silencing by miRNA, negative regulation of translation; miRNA mediated inhibition of translation; negative regulation of translation involved in gene silencing by microRNA
Parent terms: is a negative regulation of translation; is a miRNA-mediated post-transcriptional gene silencing
Aspect: biological process
Evidence codes: IBA biological aspect of ancestor; IEA electronic annotation; ISS sequence or structural similarity

Genes annotated directly (5):
- ago2 (argonaute RISC catalytic component 2): involved in, IEA
- ajuba (ajuba LIM protein): involved in, IBA
- ago3b (argonaute RISC catalytic component 3b): involved in, ISS; IEA
- wtip (WT1 interacting protein): involved in, IBA
- ago3a (argonaute RISC catalytic component 3a): involved in, IEA
